Organism: Rattus norvegicus
Source: Gene Ontology annotations
Aspect: biological process
Evidence codes: IDA direct assay; IEA electronic annotation; IMP mutant phenotype; ISO sequence orthology; ISS sequence or structural similarity

Genes annotated directly (7):
- Agtr1a (angiotensin II receptor, type 1a): involved in, IDA PMID:14559250
- Arap1 (ArfGAP with RhoGAP domain, ankyrin repeat and PH domain 1): involved in, IDA PMID:14559250
- Ece1 (endothelin converting enzyme 1): involved in, IMP PMID:21878523; ISO
- Eps15 (epidermal growth factor receptor pathway substrate 15): involved in, IMP PMID:21832070
- Nsg1 (neuronal vesicle trafficking associated 1): involved in, IMP PMID:12070131
- Popdc1 (popeye domain cAMP effector 1): involved in, ISS; ISO
- Vamp3 (vesicle-associated membrane protein 3): involved in, ISS; ISO

Genes annotated directly: involved in, IEA; ISO (4):
Inpp5f Psen1 Rab29 Snca

Genes annotated directly: involved in, ISO (6):
Anxa2, Dab2, Nsf, Psen2, Ramp3, Scrib

GO term: positive regulation of receptor recycling
Any process that activates or increases the frequency, rate or extent of receptor recycling.
Identifier: GO:0001921
Synonyms: up regulation of receptor recycling; up-regulation of receptor recycling; upregulation of receptor recycling
Parent terms: is a regulation of receptor recycling; is a positive regulation of macromolecule metabolic process; is a positive regulation of signaling
Regulates: positively regulates receptor recycling
